# positive regulation of serine-type endopeptidase activity

Organism: Homo sapiens
Source: Gene Ontology annotations
Aspect: biological process
Evidence codes: IDA direct assay; IMP mutant phenotype

Any process that activates or increases the frequency, rate or extent of serine-type endopeptidase activity.

Genes annotated directly (3):
- CR1 (complement C3b/C4b receptor 1 (Knops blood group)): involved in, IDA PMID:2972794
- SEMG1 (semenogelin 1): involved in, IMP (has input KLK3) PMID:15563730
- SEMG2 (semenogelin 2): involved in, IDA (has input KLK3) PMID:15563730

Identifier: GO:1900005
Parent terms: is a positive regulation of endopeptidase activity; is a regulation of serine-type endopeptidase activity
